# Vitiligo

Organism: Homo sapiens
Source: Enrichr library Elsevier Pathway Collection
Set type: genes taking part in a curated pathway
Resource: http://www.transgene.ru/disease-pathways/

Genes (78):
MLANA, DCT, TNF, TBX21, FADD, MAP3K5, TRAF6, CYCS, IL6ST, PMEL, RAC2, MAP2K7, PTK2B, C1S, TRADD, IL1RAP, IL4, FASLG, MAP2K2, VAV2, IRAK1, PTPN22, MAPK1, JAK1, MITF,
ICAM1, MAP3K1, GNAI2, CXCL8, TYK2, RAF1, IFNGR2, VAV1, IL2RB, IL2RA, FAS, MAP2K1, KIT, IL6, IL6R, JAK3, PRF1, IFNG, IL1R1, TNFRSF1A, BCL2, DAXX, CASP8, TYR, PDPK1,
SOD1, STAT5A, TYRP1, STAT6, IFNGR1, MYD88, GATA3, JAK2, IL1B, IL2RG, PLCG1, RAC1, CXCR1, CASP3, STAT3, IL2, CXCR2, CDC42, MAF, C1R, ITPR1, SRC, IL4R, STAT1, KITLG,
RASGRF1, IRAK4, GZMB
